glycerol channel activity
Caenorhabditis elegans, Gene Ontology annotations

Enables the energy-independent facilitated diffusion of glycerol through a transmembrane aqueous pore or channel.

Identifier: GO:0015254
Parent terms: is a glycerol transmembrane transporter activity; is a channel activity
Aspect: molecular function
Evidence codes: IBA biological aspect of ancestor

Genes annotated directly: enables, IBA (5):
- aqp-1 (Aquaporin)
- aqp-2 (Aquaporin-9)
- aqp-3 (Aquaporin-3)
- aqp-7 (Aquaporin-9)
- aqp-8 (Aquaporin-9)
